microRNA set: TBPL1
Species: Homo sapiens
Database: miEAA, NPInter precursor

microRNAs (3):
- hsa-mir-30c-1
- hsa-mir-107
- hsa-mir-6838
